# cfa-miR-8904a

Organism: Canis lupus familiaris
Source: miRDB v6.0
Method: targets predicted by MirTarget, scored from 50 to 100; a score above 80 is most likely real

Predicted targets, score 80 to 90 (66):
CUTC CAVIN4 ISOC1 ERBB3 DDX46 NMB PUM2 RSL24D1 GIT2 SLC26A8 NT5C3A GLYAT HNRNPK ZNF831 LYST TMEM86B RPL39 STAT2 FGB PRRC1 PLA2G15 USP25 ANK1 AKAP6 PBX1
PCBP2 KCNN3 CNOT6L NUCLEOLIN SNX18 COL14A1 UBE2W TBX18 LOC100685611 TCEAL7 ITGBL1 RASEF PPM1K LMAN1 PSME3 DLA-DOB ZNF804B PSAT1 LOC100682542 F2R DMD SLC35B3 ZBTB41 PURA SGCB
ATAD2 LOC100685924 STRADB RAB11FIP2 LAMP2 SMARCAL1 IL21 MAP3K3 LOC479185 ABL2 C1GALT1 UTY AKAP12 TAGAP KRT33B ADAMTS5

Predicted targets, score 90 to 100 (25):
ADAT1, C25H2orf72, CHL1, CIDEA, CNPY1, CTDSPL2, ETFBKMT, GATA3, HLF, LINGO2, LRRC72, MED23, MKRN3, NR2C2, OSBPL11, PDCL, PTPN4, RANBP2, SIGMAR1, SLC11A2, SNAP91, SYNJ1, TEDC2, TMX3, TRAK2

Transcript models since retired from RefSeq, score 80 or more (179):
XM_014118665, XM_014114000, XM_014107944, XM_014114535, XM_014107587, XM_014116218, XM_014111347, XM_014117803, XM_537186, XM_014109679, XM_541002, XM_005640381, XM_014120189, XM_014120051, XM_014119988, XM_005630335, XM_014119986, XM_014118016, XM_014107280, XM_014109681, XM_005622295, XM_856322, XM_005628591, XM_005615311, XM_014113584,
XM_005621401, XM_005631906, XM_014117799, XM_014119443, XM_014120049, XM_014108447, XM_859741, XM_005617274, XM_005630146, XM_005621404, XM_005636318, XM_005618773, XM_014108438, XM_014108437, XM_014121060, XM_014107946, XM_014108435, XM_014120055, XM_014120053, XM_005627906, XM_014121602, XM_005617273, XM_014111310, XM_014117804, XM_005636319,
XM_858808, XM_014111305, XM_014108439, XM_014117404, XM_014109306, XM_014116219, XM_014121675, XM_014106498, XM_014108444, XM_014118433, XM_014117226, XM_535134, XM_014108448, XM_536337, XM_005641038, XM_014109041, XM_005639166, XM_005615713, XM_014107282, XM_014121674, XM_005638358, XM_014108436, XM_014115598, XM_014117805, XM_014109683,
XM_005628594, XM_532587, XM_005638688, XM_014108442, XM_014108637, XM_014107947, XM_014111344, XM_014109695, XM_014111311, XM_014117800, XM_005630334, XM_005621148, XM_014107948, XM_548027, XM_005636832, XM_005641030, XM_014118119, XM_014111304, XM_014118895, XM_014112716, XM_014120059, XM_014111346, XM_005627015, XM_005618186, XM_014108441,
XM_545786, XM_014120060, XM_005636316, XM_005621403, XM_014118274, XM_014120057, XM_014115376, XM_014117435, XM_547086, XM_014119554, XM_014115836, XM_005637003, XM_014111349, XM_014111306, XM_005615822, XM_014120058, XM_014111549, XM_005628593, XM_005620606, XM_014109680, XM_014111343, XM_014120052, XM_014107281, XM_005620769, XM_014112265,
XM_014109682, XM_014118019, XM_014120056, XM_014111342, XM_005627014, XM_005641023, XM_014108440, XM_005626700, XM_014108445, XM_005641029, XM_014111312, XM_014107279, XM_014111308, XM_014121673, XM_846461, XM_014121426, XM_005621399, XM_848369, XM_014108443, XM_014118018, XM_014121672, XM_545352, XM_005636665, XM_014117801, XM_014108288,
XM_014111309, XM_014119987, XM_014114536, XM_014115835, XM_005625593, XM_014117724, XM_014113758, XM_014111307, XM_014120054, XM_005636827, XM_005638360, XM_859725, XM_014107945, XM_014117806, XM_005640622, XM_014118118, XM_014118017, XM_536288, XM_005641032, XM_014112264, XM_005640025, XM_005621402, XM_005622209, XM_014117802, XM_005630168,
XM_005641037, XM_014120050, XM_014108638, XM_014108446
